# ELF2 (E74 like ETS transcription factor 2)

Organism: Homo sapiens
Source: ChEA3 tissue library, innate immunity
Content: genes co-expressed with the factor in samples of this tissue

Co-expressed genes (300):
ZNF280D, ZNF675, CEP43, SEPTIN7P2, ZNF43, CRLF3, PHC3, ZNF451, NUBPL, CTD-3092A11.1, SRD5A1, CEP68, DCAF16, CTDSPL2, ZNF254, CNTLN, POLB, DLEU1, ZNF273, RICTOR, PUS7L, ZNF708, ZNF431, ANGEL2, WDFY2,
ZNF70, ARID1B, SUZ12P1, ZNF37BP, BTAF1, VPS13B, BCL11A, ATAD2B, PLEKHA3, BRWD1, ZNF780A, GDAP2, DIS3L, MRE11, USP33, PTEN, RSKR, FRYL, LIN54, NPAT, EFHC1, N4BP2, SENP7, THUMPD1, CACNB4,
PHIP, ZNF713, TTC17, CYP46A1, CCDC186, RP11-632K20.7, ZNF493, ZDHHC21, TSLIG2, RP3-449O17.1, TUT4, TET2, LRRC36, ZNF100, ZNF714, ACACB, CCDC144BP, ZFC3H1, OFD1, ZNF791, ZNF737, PCMTD1, ANKRD36BP2, ADD3, ALG11,
SFT2D2, VPS13D, RP11-124L9.2, AC000367.1, CRBN, KDM5A, ASPA, RABGAP1L, MSL2, CWF19L2, ZDHHC15, ICE2, CREB1, MSH6, NXNL2, MRPS31P5, SENP6, CTC-339O9.2, RASA2, RP11-802H3.1, RP11-33B1.1, LNPEP, TCEA1, AC097463.2, KCTD18,
ANKRD44, TIGD1, ODF2L, CHEK2P3, RELL1, RP11-363E6.1, DLG1, MBD5, RO60, SCLT1, MBIP, ANKRA2, MDM4, NRDE2, RP13-619I2.2, MTCO2P24, RSBN1L, DPPA3P3, CLOCK, OR7L1P, TNRC6B, CCDC146, CASP8, HELB, TFPI,
PEX1, ZNF519, RP11-432L12.1, HMGB1P22, JMJD1C, WHAMMP3, RP6-166C19.22, ZNF595, MEMO1P5, ATG12, PXMP4, CLPTM1LP1, DGKE, GRAMD1B, CYP4A27P, TCEANC2, ANKZF1, SLC71A3P, MRPS18BP1, AC010518.3, CTC-550B14.10, TCEANC, KRTAP23-1, DR1, L3MBTL1,
USP9YP36, HAUS3, CCDC91, C11orf58, ZNF549, NPHP3, MIS18BP1, TCP11L2, UGGT2, ZNF490, PTGDS, MTND1P18, CCDC7, BMS1P2, LINC02210, CLK4, NBPF14, MIGA1, CDKL5, SERPINA10, GOLGA2P5, POLM, FBXO15, SLC35A3, FBXL17,
RP11-463M14.1, ZNF426, POLK, RHBDD1, MPIG6B, ZNF345, CHEK2P5, FAM153B, SPTLC2, IGHVII-74-1, COG3, ZNF788P, HIBCH, AP002962.1, TPRXL, WDPCP, SRGAP2B, SERPINF1, ZNF518A, TFAP4, PIGL, STAG3L5P, PKN2, PMS1, ZNF347,
NTNG1, PRAMEF29P, RP13-146A14.1, LCOR, RP6-166C19.12, RP6-166C19.13, RP6-166C19.15, RP6-166C19.19, RP6-166C19.21, VPS13C, RP11-536P16.8, ZNF439, CASP8AP2, RP11-80N2.2, TACC1, RP11-101B14.4, RP11-275O4.4, RP11-440D17.1, TUBB4BP5, CPLANE1, RP11-419N10.6, FAM228B, KLHDC1, KCTD19, TSLIG3C,
PRAMENP, CTD-3216D2.4, DUSP28, DOP1A, CHD6, GPALPP1, CNNM2, MAP10, ZNF420, ZNF83, WHAMMP2, RP11-575G13.3, TBCK, NSUN6, GCC2, RP11-75A5.1, CA5B, ZNF765, ZBTB8A, ZDHHC17, RP11-476J6.1, FOXN2, RP11-433B3.1, RP11-23A22.1, ZNF8,
DZANK1, OR4C7P, RYR3, RELCH, CH17-223I5.10, REREP2Y, USP9YP29, RBM12B, DAZ2, USP9YP16, TP53TG3GP, AFG2A, RP11-797H7.6, IGLVI-68, AC007136.1, NOPCHAP1, BCAS3, TRAPPC3L, MTCYBP6, ERVW-1, PLXDC1, RBMY1F, SH2D3C, MOK, KRABD5,
USP9YP6, CCDC122, BICC1, TMED4, RAD52, HSFY5P, ATOSA, ZNF321P, RP11-325M4.2, RP11-344N17.15, RP11-107P7.2, RP11-88H1.1, RP11-361A23.1, AC006390.4, RP11-536C10.5, ANKRD30B, BRD10, CTC-360J11.6, FKBP7, ANKRD36, SDE2, SMG1P3, ZNF736P3Y, CTD-2314B22.2, IGKV2-19
